# PMC11295044-pnas.2403331121.sapp.pdf-213-ZNF716_ZNF716

Organism: Homo sapiens
Source: Harmonizome dataset Rummagene Transcription Factor Associations 2026
Set type: transcription factor
Association: gene-transcription factor associations from automated text-mining of biomedical literature
Measurement: association by text-mining

Genes (26):
FAM229A, CCDC28A, APOE, CAVIN4, HSD17B14, VASH2, TNFRSF14, ARID3B, ARID3A, DAPK1, ADCY5, RTL5, N4BP2L1, SLC35D1, BRSK2, GRIA2, PCMTD1, FGF2, FXR1, ING4, KHNYN, KLHDC8B, CCN2, THSD1, TMEM44,
ABCB1

Study: PMC11295044
